# positive regulation of endothelial cell chemotaxis to fibroblast growth factor (GO:2000546)

Organism: Rattus norvegicus
Source: miEAA, GO Annotations indirect mature

microRNAs (7):
- rno-miR-214-3p
- rno-miR-322-5p
- rno-miR-494-3p
- rno-miR-331-3p
- rno-miR-9a-5p
- rno-miR-99a-5p
- rno-miR-320-3p
